# cell recognition

Organism: Sus scrofa
Source: Gene Ontology annotations
Aspect: biological process
Evidence codes: IEA electronic annotation

The process in which a cell in an organism interprets its surroundings.

Genes annotated directly (2):
- CADM1 (cell adhesion molecule 1): involved in, IEA
- CLEC7A (C-type lectin domain containing 7A): involved in, IEA

Further genes annotated to more specific terms (53):
ZP3, LOC110256875, DCST1, CNTN4, NEXN, PRF1, TREM2, ZP4, CRTAC1, FETUB, SPACA6, ZAN, YWHAZ, ARHGAP35, EPHB3, CHL1, ZPBP2, ROBO1, ZP2, FREY1, ROBO2, CDK5R1, CD81, MYOT, CD9,
SCARB1, EPHA4, RTN4, ADAM3A, IZUMO1, ADAM32, FCN2, ADAM18, ROBO3, DSCAML1, ADGRB1, A0A5G2QTR7, LY6K, DSCAM, TMEM81, A0A287AE08, CD6, FER1L5, IZUMO1R, EPHB2, SPA17, F1RJL7, ALDOA, APP, ZPBP,
PLXND1, MSN, LOC100049687

Identifier: GO:0008037
Synonyms: recognition of surroundings by cell
Parent terms: is a cellular process
Child terms with annotated genes: phagocytosis, recognition (5); neuron recognition (19); cell-cell recognition (30)
